Reticulated skin pigmentation
Homo sapiens, Human Phenotype Ontology gene annotations

Identifier: HP:0007427
Parent terms: is a Abnormal skin pigmentation
Child terms with annotated genes: Flexural reticulate hyperpigmentation (1)

Genes with this phenotype in their diseases (6):
- KRT14 (keratin 14): Naegeli-Franceschetti-Jadassohn syndrome (ORPHA:69087, very frequent); Epidermolysis bullosa simplex with mottled pigmentation (ORPHA:79397, very frequent)
- TERT (telomerase reverse transcriptase): dyskeratosis congenita, autosomal dominant 2 (OMIM:613989)
- KRT5 (keratin 5): Epidermolysis bullosa simplex with mottled pigmentation (ORPHA:79397, very frequent)
- NHP2 (NHP2 ribonucleoprotein): dyskeratosis congenita, autosomal recessive 2 (OMIM:613987, 1/2)
- TINF2 (TERF1 interacting nuclear factor 2): dyskeratosis congenita, autosomal dominant 3 (OMIM:613990, 9/12)
- DKC1 (dyskerin pseudouridine synthase 1): dyskeratosis congenita, X-linked (OMIM:305000, 3/3)

Further genes annotated to more specific terms (1):
- RBM28 (RNA binding motif protein 28)
